# membrane hyperpolarization

Organism: Danio rerio
Source: Gene Ontology annotations
Aspect: biological process
Evidence codes: IBA biological aspect of ancestor

The process in which membrane potential increases with respect to its steady-state potential, usually from negative potential to a more negative potential. For example, during the repolarization phase of an action potential the membrane potential often becomes more negative or hyperpolarized before returning to the steady-state resting potential.

Genes annotated directly (1):
- kctd7 (potassium channel tetramerization domain containing 7): involved in, IBA

Identifier: GO:0060081
Parent terms: is a regulation of membrane potential
